Set: focal
Species: Homo sapiens
Database: Harmonizome dataset GeneRIF Biological Term Annotations
Set type: biological term
Association: gene-biological term associations from literature-supported statements describing functions of genes
Measurement: association by literature curation

Genes (467):
KRT6C, CALB2, LOX, DAPK3, TP53, CNTNAP2, ITGAV, MIR30A, TIRAP, ABCC8, ACTN4, COMP, SLC2A1, LAMP2, ITGAM, NPHS2, CDKN2A, LIMS2, TBC1D24, F2R, FGFR1, IL1A, EIF3H, DLC1, CXCL14,
TIMP4, TLN1, PRKD1, PANK2, PLAU, MYC, PTEN, POLDIP2, ENG, MAPK1, ATG13, NPHS1, PCDH19, MTOR, CASP8, CCND1, APOL1, SIGLEC9, LPAR1, ANKRD30A, DNM2, PTPRC, SMAD2, TRPC6, BRCA1,
CXCL12, TLR2, CTTN, CD99, RAB5A, VPREB1, RHOA, WNT1, PLAT, PODXL, HLA-DRB1, RTKN, BRAF, ULK1, NOS2, CAP1, SNRPE, VCAM1, FGF2, IGFBP1, SOX2, KEAP1, SERPINC1, TGM2, ARF6,
SRGAP3, SOD1, CD34, CRKL, STEAP4, LIMS1, MIR200C, CD80, HDAC6, RHOD, GFAP, CLCN5, RYR1, PTPRU, LTF, CNR1, CCNA2, ANTXR1, ITGA2, LCN2, PEAK1, ILK, KDR, ARHGAP24, VAMP7,
TP63, GABRA1, NDUFA13, CYP11B2, BAG3, ROCK1, DLGAP2, PRKCA, RHOU, DOCK1, MAP2K1, BAX, ITGA6, APOE, COL4A3, DIXDC1, SPAST, PTPRA, GJA1, EYA1, CASS4, VHL, CRK, POU5F1, SDC4,
NCK2, HSPB1, SYK, CCNB1, DDX53, MAP3K1, ADRB2, RAPGEF2, CPA6, ESR1, ZFYVE21, NF2, IL10, CLDN1, CDC42, S100B, MDM2, DMD, COL1A1, CXCR2, PIP5K1C, LGALS3, SLC16A4, RACK1, STARD13,
MIR200B, INF2, FLT1, CA9, RAPGEF3, RAVER1, RRAS, EPHA2, RB1, EGFR, CCL2, TSC1, CD24, IL17A, RET, PRKACA, MAPK8, PLEC, SMARCB1, PLAUR, TNC, ABCA4, ITGA9, ABL2, STAT3,
MMP13, CCN2, LASP1, MMP3, LAMB2, GNAQ, S100A4, SH2D3C, MIR186, POSTN, RB1CC1, FN1, TNS3, DAB2, GATA2, EPB41, AGT, AGO2, DEPDC5, IL17RA, AATF, EGF, KRT19, GSK3B, PRNP,
VCL, CAPN2, TGFB1I1, GAB2, FAM107A, TGFB1, ACTN1, ITGB1, PARVB, XIAP, CD2AP, GIT1, ITGA3, SLC9A1, MAPK3, PVR, FGD1, ZYX, ABL1, CIB1, TNFRSF6B, PORCN, THAP1, POLG, CTNNB1,
FGFR2, SHH, KRT6A, ACAP1, PRKG1, NOS3, MET, HSPG2, CAV1, SRC, ABI1, CD38, CASP3, TNS4, RRM1, COL2A1, RND3, LPP, SRF, ITGB4, MAP3K2, SMAD3, ADAM15, MAP2, VEGFA,
MYH9, C9orf72, MAGI3, RGS1, MYOG, CYP26C1, CHRM1, PTK2B, MYOC, NFKB1, FHL2, ASAP1, MYBL2, MMP14, SPTLC1, MMP1, SORBS3, BCL2, FBN1, PRKCD, MIR200A, TWIST2, CFL1, S100P, KIF1C,
VASP, ITGA2B, TOR1A, CDX2, MIR383, SALL4, MYCN, DPYSL3, ACTG1, ITGB1BP1, SYNE1, MAPK7, AGAP2, PGR, APP, IGF2BP3, FLNB, LRP1, YWHAB, COL4A5, PABPC1, PTK6, ALOX15, MMP9, NRCAM,
KRAS, CEACAM5, TGFBI, COL16A1, SLC12A1, SCN3A, LRP1B, PTK2, GJB2, IL1B, MYD88, ARHGEF7, SYNPO, BSG, MAP2K5, TRIP6, GRIN2A, SKAP2, MIR141, AGTR1, TNF, WT1, IFNG, MYO1E, SNCA,
IL6, ANGPT2, DRD5, C3, PAK2, THSD1, ANG, MIR429, EDNRA, FGB, EDNRB, ACE, CD9, MLH1, COL4A4, CEACAM1, PPP2CA, KIT, PXN, AMACR, FERMT1, RNF14, CYBA, FGF10, PDGFA,
ANGPT1, IGF1R, ARHGEF12, BCL2L1, DNMT3B, SLC12A5, CDH1, DIAPH3, SCN1A, AICDA, NXF5, SLC12A2, ITGA5, MYL2, HGF, PLK1, MMP16, PLCE1, LIMD1, ALOX5, BCAR1, RHOJ, TES, DAG1, GRIN1,
PTPN11, NPC2, IGF1, ERBB2, ASIC1, CASP9, MT-CO2, KRT7, ADCYAP1, NCAM1, FOCAD, THBS1, BDNF, ARHGAP31, PDSS2, CLASP1, TMBIM4, APBB1IP, TSC2, TNS2, CDKL5, CDK1, MISP, GRB7, IGFBP3,
MMP7, TRPV1, CD44, GRIN2B, SUMO1, SNAI1, STK11, PNKD, CLN8, NEBL, CXCL8, BMX, COL11A1, IL24, ARAP2, ARHGAP21, GNAI1, SNX27, MUC1, PKHD1, ADAMTS1, VTN, IHH, KCNAB1, EGFL7,
IL2, DEFB4A, TF, ANKRD28, FYN, CXCR4, CDCP1, CFH, ITGB5, ITGB2, FERMT3, RAC1, FGFR3, AKT1, MAPK14, DMPK, FSCN1, ARHGEF1, PIP5K1B, LMX1B, CALD1, ITGB3, MIR138-1, VIM, IL5,
PTGS2, CLASP2, NR5A1, SSTR2, NOX4, PPFIA1, RAP1A, RELN, SOCS1, FER, PRUNE1, PAK1, PSEN1, GPC3, FERMT2, PARVA, GLUL
